Organism: Homo sapiens
Source: Enrichr library Enrichr Users Contributed Lists 2020
Set type: gene lists contributed by users
Resource: https://maayanlab.cloud/Enrichr

Genes (105):
CFHR1 L2HGDH SFXN2 C6 BCO2 UPP2 SARNP BAAT CLEC4F CPB2 POLR2K TIPE1 F13B ACMSD GNPNAT1 PPM1K TMEM220 AMACR MRPL23 ACP1 AMDHD1 C9 DPYD KYNU ANKS4B
CFI CYP39A1 RARRES1 KMO CYP7B1 LEAP2 TFPI2 RNF125 UGT3A1 LRRC3 HAO1 LARP1B MBL2 CLEC4G ELOVL3 OTC CD5L IYD RPS12 ANGPTL3 RGN FAM47E NR1I2 ABCA6 A1CF
COLEC11 DMGDH GCKR ADH4 RTP3 NR1H4 FAM47E-STBD1 FGL1 TOM1 CYP8B1 XKR9 SLC10A5 INSC C8B EBPL BBOX1 C1RL TPMT RPS27 RPL38 SLC35D2 ETNPPL RMDN2 PLA1A SEC61G
PAOX CYP7A1 STBD1 GLYAT TSLIG1 F11 RPS13 TMIE RGS16 INHBC BHMT2 IGFBP1 C8A ASGR2 VWCE F9 HSD17B6 PROX1 ATP11C CFHR2 UGT3A2 AGXT2 MOCOS ACSM5 ASPG
IL1RAP UGT2A3 SAA4 SUCNR1 PCTP

Gene set: SCN Highly Specific Genes (SCN-HSGs)
